choline:sodium symporter activity
Xenopus tropicalis, Gene Ontology annotations

Enables the transfer of a solute or solutes from one side of a membrane to the other according to the reaction: choline(out) + Na+(out) = choline(in) + Na+(in).

Identifier: GO:0005307
Synonyms: sodium/choline symporter activity
Parent terms: is a choline transmembrane transporter activity; is a solute:sodium symporter activity
Aspect: molecular function
Evidence codes: IBA biological aspect of ancestor

Genes annotated directly (2):
- slc5a7 (solute carrier family 5 (sodium/choline cotransporter), member 7): enables, IBA
- slc5a7-like.2 (high affinity choline transporter 1): enables, IBA
